# succinyl-CoA:3-oxo-acid CoA-transferase activity

Organism: Aspergillus nidulans FGSC A4
Source: Gene Ontology annotations
Aspect: molecular function
Evidence codes: IBA biological aspect of ancestor; IEA electronic annotation

Catalysis of the reaction: succinyl-CoA + a 3-oxo acid = succinate + a 3-oxo-acyl-CoA.

Genes annotated directly (3):
- ANIA_05669 (3-oxoacid CoA-transferase): enables, IBA; IEA
- ANIA_09394 (3-oxoacid CoA-transferase): enables, IEA
- ANIA_10495 (3-oxoacid CoA-transferase): enables, IBA; IEA

Identifier: GO:0008260
Synonyms: 3-oxoacid CoA-transferase activity; Succinyl-CoA:3-ketoacid-CoA transferase
Parent terms: is a CoA-transferase activity
